Organism: Homo sapiens
Source: Harmonizome dataset DisGeNET Gene-Disease Associations
Set type: disease
Association: gene-disease associations curated from genetic association studies
Measurement: genetic association by data aggregation from genome-wide association and other genetic association studies

Genes (109):
- FSTL1 (follistatin like 1)
- NPC1 (NPC intracellular cholesterol transporter 1)
- MUC5AC (mucin 5AC, oligomeric mucus/gel-forming)
- IL1B (interleukin 1 beta)
- RAC1 (Rac family small GTPase 1)
- POSTN (periostin)
- MYC (MYC proto-oncogene, bHLH transcription factor)
- IL10 (interleukin 10)
- NKX2-1 (NK2 homeobox 1)
- KIDINS220 (kinase D interacting substrate 220)
- FGF2 (fibroblast growth factor 2)
- TMEM97 (transmembrane protein 97)
- LCN2 (lipocalin 2)
- PLAU (plasminogen activator, urokinase)
- ROMO1 (reactive oxygen species modulator 1)
- IL15 (interleukin 15)
- CD247 (CD247 molecule)
- IL17A (interleukin 17A)
- CXCL12 (C-X-C motif chemokine ligand 12)
- TIMP2 (TIMP metallopeptidase inhibitor 2)
- MMP9 (matrix metallopeptidase 9)
- CEACAM5 (CEA cell adhesion molecule 5)
- KRT20 (keratin 20)
- KRT19 (keratin 19)
- ERBB2 (erb-b2 receptor tyrosine kinase 2)
- TK1 (thymidine kinase 1)
- CCL27 (C-C motif chemokine ligand 27)
- ASRGL1 (asparaginase and isoaspartyl peptidase 1)
- CCL2 (C-C motif chemokine ligand 2)
- KRAS (KRas proto-oncogene, GTPase)
- RET (ret proto-oncogene)
- PTHLH (parathyroid hormone like hormone)
- CCL11 (C-C motif chemokine ligand 11)
- NAT10 (N-acetyltransferase 10)
- IFNA1 (interferon alpha 1)
- HMGB1 (high mobility group box 1)
- WFDC2 (WAP four-disulfide core domain 2)
- CDH1 (cadherin 1)
- ALK (ALK receptor tyrosine kinase)
- CXCL11 (C-X-C motif chemokine ligand 11)
- IL6 (interleukin 6)
- MDK (midkine)
- EGFR (epidermal growth factor receptor)
- SLC2A1 (solute carrier family 2 member 1)
- ESR1 (estrogen receptor 1)
- KIF5B (kinesin family member 5B)
- ISG20 (interferon stimulated exonuclease gene 20)
- PTK2B (protein tyrosine kinase 2 beta)
- IFNA13 (interferon alpha 13)
- CEACAM7 (CEA cell adhesion molecule 7)
- IL2RA (interleukin 2 receptor subunit alpha)
- CHI3L1 (chitinase 3 like 1)
- EBAG9 (estrogen receptor binding site associated antigen 9)
- MAP9 (microtubule associated protein 9)
- FOLH1 (folate hydrolase 1)
- MUC2 (mucin 2, oligomeric mucus/gel-forming)
- CDKN2A (cyclin dependent kinase inhibitor 2A)
- ADA (adenosine deaminase)
- HSP90AB1 (heat shock protein 90 alpha family class B member 1)
- VEGFA (vascular endothelial growth factor A)
- IL33 (interleukin 33)
- MS4A1 (membrane spanning 4-domains A1)
- IL27 (interleukin 27)
- CD163 (CD163 molecule)
- SEPTIN9 (septin 9)
- APC (APC regulator of Wnt signaling pathway)
- MUC1 (mucin 1, cell surface associated)
- EML4 (EMAP like 4)
- APOE (apolipoprotein E)
- ATRNL1 (attractin like 1)
- XIAP (X-linked inhibitor of apoptosis)
- ENO2 (enolase 2)
- ALPP (alkaline phosphatase, placental)
- COL18A1 (collagen type XVIII alpha 1 chain)
- CXCL8 (C-X-C motif chemokine ligand 8)
- TLR2 (toll like receptor 2)
- CSF2 (colony stimulating factor 2)
- KDR (kinase insert domain receptor)
- TNF (tumor necrosis factor)
- PDLIM3 (PDZ and LIM domain 3)
- CCDC6 (coiled-coil domain containing 6)
- BAP1 (BRCA1 associated deubiquitinase 1)
- IFNG (interferon gamma)
- SLPI (secretory leukocyte peptidase inhibitor)
- CAPN1 (calpain 1)
- PTPRC (protein tyrosine phosphatase receptor type C)
- ACE (angiotensin I converting enzyme)
- MMP1 (matrix metallopeptidase 1)
- MYDGF (myeloid derived growth factor)
- CD5 (CD5 molecule)
- WIF1 (Wnt inhibitory factor 1)
- CEACAM3 (CEA cell adhesion molecule 3)
- ESM1 (endothelial cell specific molecule 1)
- HP (haptoglobin)
- BCL2 (BCL2 apoptosis regulator)
- AREG (amphiregulin)
- PSG2 (pregnancy specific beta-1-glycoprotein 2)
- TERT (telomerase reverse transcriptase)
- CD274 (CD274 molecule)
- NUTM1 (NUT midline carcinoma family member 1)
- BRAF (B-Raf proto-oncogene, serine/threonine kinase)
- ROS1 (ROS proto-oncogene 1, receptor tyrosine kinase)
- IL2 (interleukin 2)
- CCL22 (C-C motif chemokine ligand 22)
- SHOX2 (SHOX homeobox 2)
- FOXP3 (forkhead box P3)
- ETV4 (ETS variant transcription factor 4)
- IL17D (interleukin 17D)
- TLR8 (toll like receptor 8)

Gene list: Pleural Effusion, Malignant
Link: https://www.disgenet.org/browser/0/1/0/C0080032
